MP:0003620 oliguria
Mus musculus, Enrichr library MGI Mammalian Phenotype 2017

Set type: genes associated with a phenotype

Genes (18):
- Adm (adrenomedullin)
- Agtr1a (angiotensin II receptor, type 1a)
- Braf (B-Raf proto-oncogene, serine/threonine kinase)
- Cisd2 (CDGSH iron sulfur domain 2)
- Cybb (cytochrome b-245, beta polypeptide)
- Cyp11b1 (cytochrome P450, family 11, subfamily b, polypeptide 1)
- CYP4A11
- Gpr4 (G protein-coupled receptor 4)
- Mmp17 (matrix metallopeptidase 17)
- Ncoa3 (nuclear receptor coactivator 3)
- Ptger1 (prostaglandin E receptor 1 (subtype EP1))
- Ptprc (protein tyrosine phosphatase receptor type C)
- Scnn1g (sodium channel, nonvoltage-gated 1 gamma)
- Slc26a7 (solute carrier family 26, member 7)
- Tgfb1 (transforming growth factor, beta 1)
- Thra (thyroid hormone receptor alpha)
- Vav2 (vav guanine nucleotide exchange factor 2)
- Wnk1 (WNK lysine deficient protein kinase 1)
